Set: linker
Organism: Homo sapiens
Source: Harmonizome dataset Phosphosite Textmining Biological Term Annotations
Set type: biological term
Association: protein-biological term associations by occurrence of biological term in abstracts of publications describing phosphosite on protein
Measurement: association by text-mining

Genes (112):
- ABCA4 (ATP binding cassette subfamily A member 4)
- ABCB1 (ATP binding cassette subfamily B member 1)
- ABL1 (ABL proto-oncogene 1, non-receptor tyrosine kinase)
- ACO1 (aconitase 1)
- AKT1 (AKT serine/threonine kinase 1)
- AMPH (amphiphysin)
- BCKDHA (branched chain keto acid dehydrogenase E1 subunit alpha)
- BLNK (B cell linker)
- BRCA1 (BRCA1 DNA repair associated)
- BTK (Bruton tyrosine kinase)
- CACNA1B (calcium voltage-gated channel subunit alpha1 B)
- CACNA1C (calcium voltage-gated channel subunit alpha1 C)
- CACNA1E (calcium voltage-gated channel subunit alpha1 E)
- CACNB2 (calcium voltage-gated channel auxiliary subunit beta 2)
- CAD (carbamoyl-phosphate synthetase 2, aspartate transcarbamylase, and dihydroorotase)
- CARD11 (caspase recruitment domain family member 11)
- CASKIN1 (CASK interacting protein 1)
- CASP8 (caspase 8)
- CBL (Cbl proto-oncogene)
- CBLC (Cbl proto-oncogene C)
- CD44 (CD44 molecule (IN blood group))
- CD79A (CD79a molecule)
- CDKN1B (cyclin dependent kinase inhibitor 1B)
- CEP250 (centrosomal protein 250)
- CHEK2 (checkpoint kinase 2)
- CHN2 (chimerin 2)
- CLIP1 (CAP-Gly domain containing linker protein 1)
- CRK (CRK proto-oncogene, adaptor protein)
- CRKL (CRK like proto-oncogene, adaptor protein)
- CYTH1 (cytohesin 1)
- CYTH2 (cytohesin 2)
- CYTH3 (cytohesin 3)
- DCTN1 (dynactin subunit 1)
- DLG4 (discs large MAGUK scaffold protein 4)
- EGFR (epidermal growth factor receptor)
- EIF4G1 (eukaryotic translation initiation factor 4 gamma 1)
- EPB41 (erythrocyte membrane protein band 4.1)
- EPHB1 (EPH receptor B1)
- EPRS1 (glutamyl-prolyl-tRNA synthetase 1)
- EZR (ezrin)
- FES (FES proto-oncogene, tyrosine kinase)
- FLT3 (fms related receptor tyrosine kinase 3)
- GIT2 (GIT ArfGAP 2)
- GRIA2 (glutamate ionotropic receptor AMPA type subunit 2)
- H1-2 (H1.2 linker histone, cluster member)
- H1-4 (H1.4 linker histone, cluster member)
- H1-6 (H1.6 linker histone, cluster member)
- H2AX (H2A.X variant histone)
- HCK (HCK proto-oncogene, Src family tyrosine kinase)
- HSP90AB1 (heat shock protein 90 alpha family class B member 1)
- IGFBP1 (insulin like growth factor binding protein 1)
- IKZF1 (IKAROS family zinc finger 1)
- IRF3 (interferon regulatory factor 3)
- ITGB4 (integrin subunit beta 4)
- ITPR1 (inositol 1,4,5-trisphosphate receptor type 1)
- KRT8 (keratin 8)
- LAT (linker for activation of T cells)
- LAT2 (linker for activation of T cells family member 2)
- LCK (LCK proto-oncogene, Src family tyrosine kinase)
- LCP2 (lymphocyte cytosolic protein 2)
- MAP4K1 (mitogen-activated protein kinase kinase kinase kinase 1)
- MAPK1 (mitogen-activated protein kinase 1)
- MAPK3 (mitogen-activated protein kinase 3)
- MECP2 (methyl-CpG binding protein 2)
- MSN (moesin)
- MYBPC3 (myosin binding protein C3)
- MYOM1 (myomesin 1)
- NEDD4L (NEDD4 like E3 ubiquitin protein ligase)
- NEK2 (NIMA related kinase 2)
- NF2 (NF2, moesin-ezrin-radixin like (MERLIN) tumor suppressor)
- NFATC3 (nuclear factor of activated T cells 3)
- NOS3 (nitric oxide synthase 3)
- PDGFRA (platelet derived growth factor receptor alpha)
- PDGFRB (platelet derived growth factor receptor beta)
- PGAP3 (post-GPI attachment to proteins phospholipase 3)
- PLCB3 (phospholipase C beta 3)
- PLCG1 (phospholipase C gamma 1)
- PLCG2 (phospholipase C gamma 2)
- PODXL (podocalyxin like)
- POU3F2 (POU class 3 homeobox 2)
- PRKAA1 (protein kinase AMP-activated catalytic subunit alpha 1)
- PRKN (parkin RBR E3 ubiquitin protein ligase)
- PTK2 (protein tyrosine kinase 2)
- PTK2B (protein tyrosine kinase 2 beta)
- PTK6 (protein tyrosine kinase 6)
- PXN (paxillin)
- RACK1 (receptor for activated C kinase 1)
- RB1 (RB transcriptional corepressor 1)
- RDX (radixin)
- RPS6KA3 (ribosomal protein S6 kinase A3)
- RPS6KA4 (ribosomal protein S6 kinase A4)
- RPS6KB1 (ribosomal protein S6 kinase B1)
- RPS6KB2 (ribosomal protein S6 kinase B2)
- RYR1 (ryanodine receptor 1)
- SCN2A (sodium voltage-gated channel alpha subunit 2)
- SCN5A (sodium voltage-gated channel alpha subunit 5)
- SH3BP2 (SH3 domain binding protein 2)
- SMAD1 (SMAD family member 1)
- SMAD2 (SMAD family member 2)
- SMAD3 (SMAD family member 3)
- SMAD4 (SMAD family member 4)
- SORBS3 (sorbin and SH3 domain containing 3)
- SPTA1 (spectrin alpha, erythrocytic 1)
- SRC (SRC proto-oncogene, non-receptor tyrosine kinase)
- STAT5A (signal transducer and activator of transcription 5A)
- STK3 (serine/threonine kinase 3)
- STXBP1 (syntaxin binding protein 1)
- STXBP3 (syntaxin binding protein 3)
- SYK (spleen associated tyrosine kinase)
- USP8 (ubiquitin specific peptidase 8)
- UTRN (utrophin)
- ZAP70 (zeta chain of T cell receptor associated protein kinase 70)
